Organism: Homo sapiens
Source: KEA3, NetworKIN library
Content: substrates predicted by NetworKIN

Predicted substrates (94):
ACACA, ACTN2, ADCY3, ADRB1, AGAP2, AKAP11, APBA1, ATF4, CACNA1E, CACNA1S, CACNB1, CACNG2, CACNG3, CACNG8, CALM3, CAMK1D, CAMK2B, CAMK2D, CAPZA2, CD5, CDC25C, CKB, CREB1, CSNK1D, CSNK1E,
CYLD, CYP2E1, DGAT1, DMD, EIF4B, EP300, EPB41L1, EPB41L2, FXR1, GNG3, GRIA1, GRIA2, GRIN2A, GRIN2B, GRIN2C, GRIN2D, GRM1, HDAC4, HES5, HRAS, IFNGR1, JAK1, JAK2, KIF17, MAP2,
MAPK1, MAPK3, NCAM1, NEFL, NOS1, NOS2, PACSIN2, PHKA2, PHKB, PHKG1, PIK3R1, PITPNA, PLCB1, PLCB2, PLCB3, PPP1CB, PPP1CC, PPP1R12A, PPP3CA, PRKACA, PRKAR1B, PRKAR2A, PRKAR2B, RASGRF1, RASGRF2,
RPH3A, RRAD, RYR1, RYR2, SAP30, SLC16A1, SLC22A1, SRC, SRP72, SRSF1, STAT1, STIP1, SYN1, SYNGAP1, TCAP, TH, TMOD3, VIM, ZFHX3

Kinase: CaMKIIdelta
